Disease: Cowden syndrome 7
Species: Homo sapiens
Database: GenCC gene-disease validity submissions
Identifier: MONDO:0014802

Genes (1):
- SEC23B (SEC23 homolog B, COPII component): limited (autosomal dominant, Labcorp Genetics (formerly Invitae)) PMID:26522472; limited (autosomal dominant, G2P) PMID:26522472
